inner dynein arm
Macaca mulatta, Gene Ontology annotations

Inner arm structure present on the outer doublet microtubules of ciliary and flagellar axonemes. The structure of inner dynein arms is complex and may vary within the axoneme. Inner dynein arms are heteromeric, comprising 8 different heavy chains and various subunits. Inner and outer dynein arms have different functions in the generation of microtubule-based motility.

Identifier: GO:0036156
Synonyms: inner dynein arm complex
Parent terms: is a axonemal dynein complex
Aspect: cellular component
Evidence codes: IBA biological aspect of ancestor; IEA electronic annotation

Genes annotated directly (6):
- DNAH1 (dynein axonemal heavy chain 1): part of, IEA
- DNAH2 (dynein axonemal heavy chain 2): part of, IEA
- DNAH3 (dynein axonemal heavy chain 3): part of, IBA
- DNAH7 (dynein axonemal heavy chain 7): part of, IBA; IEA
- DNAI3 (dynein axonemal intermediate chain 3): part of, IBA
- DNHD1 (dynein heavy chain domain 1): part of, IBA
